hydrolase activity, hydrolyzing O-glycosyl compounds
Xenopus laevis, Gene Ontology annotations

Catalysis of the hydrolysis of any O-glycosyl bond.

Identifier: GO:0004553
Synonyms: O-glucosyl hydrolase activity
Parent terms: is a hydrolase activity, acting on glycosyl bonds
Child terms with annotated genes: lysozyme activity (2); L-iduronidase activity (1); chitinase activity (2); poly(ADP-ribose) glycohydrolase activity (3); mannosidase activity (20); galactosidase activity (7); glucosidase activity (13); trehalase activity (1); fucosidase activity (3); hexosaminidase activity (13); amylase activity (2); alpha-sialidase activity (3); glycosylceramidase activity (5); mannosyl-glycoprotein endo-beta-N-acetylglucosaminidase activity (1); alpha-L-arabinofuranosidase activity (1); glucuronidase activity (2); [protein]-3-O-(N-acetyl-D-glucosaminyl)-L-serine/L-threonine O-N-acetyl-alpha-D-glucosaminase activity (2)
Aspect: molecular function
Evidence codes: IEA electronic annotation

Genes annotated directly: enables, IEA (35):
glb1l2.L, hexb.L, lctl.L, gba2.S, gusb.L, idua.L, naga.L, glb1.L, ctbs.L, ctbs.S, XB5763442.S, ganab.S, glb1l2.S, manba.L, chit1.S, gla.S, klb.S, gusb.S, gne.S, kl.S, si.L, hexd.L, klb.L, gbe1.S, gbe1.L,
gba3.L, naga.S, lct.L, engase.L, kl.L, gne.L, ganab.L, myorg.S, glb1l.L, ganc.L

Further genes annotated to more specific terms (52):
- adprs.L (ADP-ribosylserine hydrolase L homeolog)
- adprs.S (ADP-ribosylserine hydrolase S homeolog)
- agl.L (amylo-alpha-1,6-glucosidase and 4-alpha-glucanotransferase L homeolog)
- agl.S (amylo-alpha-1,6-glucosidase and 4-alpha-glucanotransferase S homeolog)
- amy2a.L (amylase, alpha 2A (pancreatic) L homeolog)
- amy2b.S (amylase, alpha 2B (pancreatic) S homeolog)
- cemip.L (cell migration inducing hyaluronidase 1 L homeolog)
- cemip.S (cell migration inducing hyaluronidase 1 S homeolog)
- cemip2.L (cell migration inducing hyaluronidase 2 L homeolog)
- cemip2.S (cell migration inducing hyaluronidase 2 S homeolog)
- edem1.L (ER degradation enhancing alpha-mannosidase like protein 1 L homeolog)
- edem2.L (ER degradation enhancer, mannosidase alpha-like 2 L homeolog)
- edem3.L (ER degradation enhancer, mannosidase alpha-like 3 L homeolog)
- edem3.S (ER degradation enhancer, mannosidase alpha-like 3 S homeolog)
- fuca1.L (alpha-L-fucosidase 1 L homeolog)
- fuca1.S (alpha-L-fucosidase 1 S homeolog)
- fuca2.L (alpha-L-fucosidase 2 L homeolog)
- gabpb2.S (GA binding protein transcription factor subunit beta 2 S homeolog)
- galc.L (galactosylceramidase L homeolog)
- gba1.L (glucosylceramidase beta 1 L homeolog)
- hyal2.L (hyaluronidase 2 L homeolog)
- hyal2.S (hyaluronidase 2 S homeolog)
- hyal4.L (hyaluronidase 4 L homeolog)
- lyg2.S (lysozyme G-like 2 S homeolog)
- lyz.L (lysozyme L homeolog)
- man1a1.L (mannosidase, alpha, class 1A, member 1 L homeolog)
- man1a1.S (mannosidase, alpha, class 1A, member 1 S homeolog)
- man1a2.L (mannosidase, alpha, class 1A, member 2 L homeolog)
- man1b1.L (mannosidase, alpha, class 1B, member 1 L homeolog)
- man1c1.L (mannosidase, alpha, class 1C, member 1 L homeolog)
- man1c1.S (mannosidase, alpha, class 1C, member 1 S homeolog)
- man2a1.L (mannosidase, alpha, class 2A, member 1 L homeolog)
- man2a2.L (mannosidase, alpha, class 2A, member 2 L homeolog)
- man2a2.S (mannosidase, alpha, class 2A, member 2 S homeolog)
- man2b1.L (mannosidase, alpha, class 2B, member 1 L homeolog)
- man2b2.L (mannosidase, alpha, class 2B, member 2 L homeolog)
- man2c1.L (mannosidase, alpha, class 2C, member 1 L homeolog)
- manea.L (mannosidase, endo-alpha L homeolog)
- maneal.L (mannosidase, endo-alpha-like L homeolog)
- maneal.S (mannosidase, endo-alpha-like S homeolog)
- mogs.L (mannosyl-oligosaccharide glucosidase L homeolog)
- naglu.L (N-acetylglucosaminidase, alpha L homeolog)
- neu1.L (neuraminidase 1 (lysosomal sialidase) L homeolog)
- neu3.3.L (neuraminidase 3 (membrane sialidase) gene 3 L homeolog)
- neu4.S (neuraminidase 4 (sialidase) S homeolog)
- oga.L (O-GlcNAcase L homeolog)
- oga.S (O-GlcNAcase S homeolog)
- otogl2.L (otogelin L homeolog)
- parg.L (poly(ADP-ribose) glycohydrolase L homeolog)
- pgghg.L (protein-glucosylgalactosylhydroxylysine glucosidase L homeolog)
- spam1.L (sperm adhesion molecule 1 (PH-20 hyaluronidase, zona pellucida binding) L homeolog)
- treh.L (trehalase L homeolog)
